Organism: Homo sapiens
Source: miEAA, NPInter mature

microRNAs (2):
- hsa-miR-129-5p
- hsa-miR-375-3p

microRNA set: AC004941.5
